Disease: inflammatory bowel disease 28
Species: Homo sapiens
Database: Alliance of Genome Resources disease annotations
Description: An inflammatory bowel disease characterized by autosomal recessive inheritance that has material basis in homozygous or compound heterozygous mutation in the IL10RA gene on chromosome 11q23.
Identifier: DOID:0110899
Synonyms: autosomal recessive inflammatory bowel disease 28; early onset autosomal recessive inflammatory bowel disease 28; IBD28
Parent terms: is a inflammatory bowel disease; is a autosomal recessive disease
Evidence codes: IAGP association of genotype and phenotype

Associated genes (1):
- IL10RA (interleukin 10 receptor subunit alpha): implicated, IAGP
